sensitive to lithium (part 1 of 3)
Schizosaccharomyces pombe, PomBase single-locus phenotype annotations

A phenotype observed in the vegetative growth phase of the life cycle in which cells show increased sensitivity to lithium ions. Cells stop growing (and may die) at a concentration of lithium ions that allows wild type cells to grow.

Identifier: FYPO:0001719
Synonyms: hypersensitive to lithium; sensitive to lithium during vegetative growth; sensitive to lithium ions
Parent terms: is a increased sensitivity to chemical during vegetative growth

Genes whose perturbation gives this phenotype (1273):
- aah3 (GPI-anchored glycosyl hydrolase family 13 protein): aah3delta (deletion, cell growth assay) PMID:37787768
- aar2: aar2delta (deletion, cell growth assay) PMID:37787768
- abo2: abo2delta (deletion, cell growth assay) PMID:37787768
- abp2: abp2delta (deletion, cell viability assay) PMID:34984977
- aca1: aca1delta (deletion, cell growth assay) PMID:37787768
- acb1: acb1delta (deletion, cell growth assay) PMID:37787768
- ach1: ach1delta (deletion, cell growth assay) PMID:37787768
- acl1 (ATP citrate synthase subunit 1): acl1delta (deletion, cell growth assay) PMID:37787768
- ada1: ada1delta (deletion, cell growth assay) PMID:37787768
- ada2: ada2delta (deletion, cell growth assay) PMID:37787768
- ade10: ade10delta (deletion, cell growth assay) PMID:37787768
- ade3 (phosphoribosylformylglycinamidine synthase Ade3): ade3delta (deletion, cell growth assay) PMID:37787768
- ade4: ade4delta (deletion, cell growth assay) PMID:37787768
- ade5: ade5delta (deletion, cell growth assay) PMID:37787768
- ade7: ade7delta (deletion, cell growth assay) PMID:37787768
- ade8: ade8delta (deletion, cell growth assay) PMID:37787768
- adg1: adg1delta (deletion, cell growth assay) PMID:37787768
- adh1: adh1delta (deletion, cell growth assay) PMID:37787768
- adh8: adh8delta (deletion, cell growth assay) PMID:37787768
- agl1: agl1delta (deletion, cell growth assay) PMID:37787768
- agn1: agn1delta (deletion, cell growth assay) PMID:37787768
- agn2: agn2delta (deletion, cell growth assay) PMID:37787768
- ago1: ago1delta (deletion, cell growth assay) PMID:37787768
- aim18: aim18delta (deletion, cell growth assay) PMID:37787768
- aim21: aim21delta (deletion, cell growth assay) PMID:37787768
- aim22: aim22delta (deletion, cell growth assay) PMID:37787768
- aip1 (actin cortical patch component Aip1): aip1delta (deletion, cell growth assay) PMID:37787768
- alg14: alg14delta (deletion, cell growth assay) PMID:37787768
- alg3: alg3delta (deletion, cell growth assay) PMID:37787768
- alo1: alo1delta (deletion, cell growth assay) PMID:37787768
- alp14: alp14delta (deletion, cell growth assay) PMID:37787768
- alp31: alp31delta (deletion, cell growth assay) PMID:37787768
- alr1: alr1delta (deletion, cell growth assay) PMID:37787768
- alt1: alt1delta (deletion, cell growth assay) PMID:37787768
- aly1: aly1delta (deletion, cell growth assay) PMID:37787768
- aly2: aly2delta (deletion, cell growth assay) PMID:37787768
- amo1: amo1delta (deletion, cell growth assay) PMID:37787768
- amt2: amt2delta (deletion, cell growth assay) PMID:37787768
- ani1: ani1delta (deletion, cell growth assay) PMID:37787768
- ani2: ani2delta (deletion, cell growth assay) PMID:37787768
- ank1: ank1delta (deletion, cell viability assay) PMID:34984977; ank1delta (deletion, cell growth assay) PMID:37787768
- any2: any2delta (deletion, cell growth assay) PMID:37787768
- apc15: apc15delta (deletion, cell growth assay) PMID:37787768
- apl2: apl2delta (deletion, cell growth assay) PMID:37787768
- apl3: apl3delta (deletion, cell growth assay) PMID:37787768
- apl4: apl4delta (deletion, cell growth assay) PMID:37787768
- apn2 (DNA-(apurinic or apyrimidinic site) lyase APN2): apn2delta (deletion, cell growth assay) PMID:37787768
- arb2: arb2delta (deletion, cell growth assay) PMID:37787768
- are2: are2delta (deletion, cell growth assay) PMID:37787768
- arg12: arg12delta (deletion, cell growth assay) PMID:37787768
- arg41: arg41delta (deletion, cell growth assay) PMID:37787768
- arg5: arg5delta (deletion, cell growth assay) PMID:37787768
- arp10: arp10delta (deletion, cell growth assay) PMID:37787768
- arp42: arp42delta (deletion, cell growth assay) PMID:37787768
- arp9: arp9delta (deletion, cell growth assay) PMID:37787768
- art1: art1delta (deletion, cell growth assay) PMID:37787768
- arv1 (Arv1-like family protein Arv1): arv1delta (deletion, cell growth assay) PMID:37787768
- arx1: arx1delta (deletion, cell growth assay) PMID:37787768
- arz1: arz1delta (deletion, cell growth assay) PMID:37787768
- ash2: ash2delta (deletion, cell growth assay) PMID:37787768
- asl1: asl1delta (deletion, cell growth assay) PMID:37787768
- asn2: asn2delta (deletion, cell growth assay) PMID:37787768
- asp1 (inositol hexakisphosphate kinase/inositol pyrophosphate synthase): asp1delta (deletion, cell growth assay) PMID:37787768
- atb2: atb2delta (deletion, cell growth assay) PMID:37787768
- atd1: atd1delta (deletion, cell growth assay) PMID:37787768
- atd2: atd2delta (deletion, cell growth assay) PMID:37787768
- atd3 (betaine-aldehyde dehydrogenase Atd3): atd3delta (deletion, cell growth assay) PMID:37787768
- atf1: atf1delta (deletion, cell growth assay) PMID:37787768
- atg11: atg11delta (deletion, cell growth assay) PMID:37787768
- atg13: atg13delta (deletion, cell growth assay) PMID:37787768
- atg1801: atg1801delta (deletion, cell growth assay) PMID:37787768
- atg20: atg20delta (deletion, cell growth assay) PMID:37787768
- atg24: atg24delta (deletion, cell growth assay) PMID:37787768
- atg43: atg43delta (deletion, cell growth assay) PMID:37787768
- atg44: atg44delta (deletion, cell growth assay) PMID:37787768
- atg6: atg6delta (deletion, cell growth assay) PMID:37787768
- atg9: atg9delta (deletion, cell growth assay) PMID:37787768
- atm1: atm1delta (deletion, cell growth assay) PMID:16849797
- atp16: atp16delta (deletion, cell growth assay) PMID:37787768
- atp17: atp17delta (deletion, cell growth assay) PMID:37787768
- atp23: atp23delta (deletion, cell growth assay) PMID:37787768
- atp25 (ATP synthase complex assembly protein atp25): atp25delta (deletion, cell growth assay) PMID:37787768
- atp4: atp4delta (deletion, cell growth assay) PMID:37787768
- atp7: atp7delta (deletion, cell growth assay) PMID:37787768
- bdf2: bdf2delta (deletion, cell growth assay) PMID:37787768
- bfr1: bfr1delta (deletion, cell growth assay) PMID:37787768
- bgs2: bgs2delta (deletion, cell growth assay) PMID:37787768
- bmt5: bmt5delta (deletion, cell growth assay) PMID:37787768
- bor1: bor1delta (deletion, cell growth assay) PMID:37787768
- bot1 (mitochondrial ribosomal protein subunit S45): bot1delta (deletion, cell growth assay) PMID:37787768
- bqt2: bqt2delta (deletion, cell growth assay) PMID:37787768
- bqt3: bqt3delta (deletion, cell growth assay) PMID:37787768
- bqt4: bqt4delta (deletion, cell growth assay) PMID:37787768
- brl2 (histone H2B-K119 ubiquitin ligase complex (HULC) subunit, ubiquitin-protein ligase E3 Brl2): brl2delta (deletion, cell growth assay) PMID:37787768
- bst1: bst1delta (deletion, cell growth assay) PMID:37787768
- btb1: btb1delta (deletion, cell growth assay) PMID:37787768
- btf3: btf3delta (deletion, cell growth assay) PMID:37787768
- bud20: bud20delta (deletion, cell growth assay) PMID:37787768
- bud23: bud23delta (deletion, cell growth assay) PMID:37787768
- bye1: bye1delta (deletion, cell growth assay) PMID:37787768
- caa1: caa1delta (deletion, cell growth assay) PMID:37787768
- caf1: caf1delta (deletion, cell growth assay) PMID:37787768
- cap1: cap1delta (deletion, cell growth assay) PMID:37787768
- cat1: cat1delta (deletion, cell growth assay) PMID:37787768
- cay1: cay1delta (deletion, cell growth assay) PMID:37787768
- cbf11: cbf11delta (deletion, cell growth assay) PMID:37787768
- cbf12: cbf12delta (deletion, cell growth assay) PMID:37787768
- cbp1: cbp1delta (deletion, cell growth assay) PMID:37787768
- ccq1: ccq1delta (deletion, cell growth assay) PMID:37787768
- cdc17: cdc17-K42 (amino_acid_mutation, Not assayed or wild type, cell growth assay) PMID:10712506
- cdc73: cdc73delta (deletion, cell growth assay) PMID:37787768
- cdk11: cdk11delta (deletion, cell growth assay) PMID:37787768
- cdt2: cdt2delta (deletion, cell growth assay) PMID:37787768
- cfh1: cfh1delta (deletion, cell growth assay) PMID:37787768
- cfr1: cfr1delta (deletion, cell growth assay) PMID:37787768
- cgs2: cgs2delta (deletion, cell growth assay) PMID:37787768
- cha4: cha4delta (deletion, cell growth assay) PMID:37787768
- chl1: chl1delta (deletion, cell growth assay) PMID:37787768
- cho1: cho1delta (deletion, cell growth assay) PMID:37787768
- cho2: cho2delta (deletion, cell growth assay) PMID:37787768
- chp1 (heterochromatin (HP1) family chromodomain protein Chp1): chp1delta (deletion, cell growth assay) PMID:37787768
- chr4: chr4delta (deletion, cell growth assay) PMID:37787768
- chs1: chs1delta (deletion, cell growth assay) PMID:37787768
- cid1: cid1delta (deletion, cell growth assay) PMID:37787768
- cid12: cid12delta (deletion, cell growth assay) PMID:37787768
- cid13: cid13delta (deletion, cell growth assay) PMID:37787768
- cid14: cid14delta (deletion, cell growth assay) PMID:37787768
- cig1: cig1delta (deletion, cell growth assay) PMID:37787768
- cig2: cig2delta (deletion, cell growth assay) PMID:37787768
- cis4: cis4delta (deletion, cell growth assay) PMID:37787768
- ckb1: ckb1delta (deletion, cell growth assay) PMID:37787768
- ckb2: ckb2delta (deletion, cell growth assay) PMID:37787768
- cki1: cki1delta (deletion, cell growth assay) PMID:37787768
- ckk2: ckk2delta (deletion, cell growth assay) PMID:37787768
- cld1: SPAC6G10.03cdelta (deletion, cell growth assay) PMID:37787768
- clr4: clr4delta (deletion, cell growth assay) PMID:37787768
- clu1: clu1delta (deletion, cell growth assay) PMID:37787768
- cmk1: cmk1delta (deletion, cell growth assay) PMID:37787768
- cnp3: cnp3delta (deletion, cell growth assay) PMID:37787768
- cnt5: cnt5delta (deletion, cell growth assay) PMID:37787768
- cnt6: cnt6delta (deletion, cell growth assay) PMID:37787768
- coa2: coa2delta (deletion, cell growth assay) PMID:37787768
- coa3: coa3delta (deletion, cell growth assay) PMID:37787768
- coq10: coq10delta (deletion, cell growth assay) PMID:37787768
- coq11: coq11delta (deletion, cell growth assay) PMID:37787768
- coq12: coq12delta (deletion, cell growth assay) PMID:37787768
- coq4: coq4delta (deletion, cell growth assay) PMID:37787768
- coq5: coq5delta (deletion, cell growth assay) PMID:37787768
- coq9: coq9delta (deletion, cell growth assay) PMID:37787768
- cox16: cox16delta (deletion, cell growth assay) PMID:37787768
- cox19: cox19delta (deletion, cell growth assay) PMID:37787768
- cox5: cox5delta (deletion, cell growth assay) PMID:37787768
- cox8: cox8delta (deletion, cell growth assay) PMID:37787768
- cox9: cox9delta (deletion, cell growth assay) PMID:37787768
- cpc2: cpc2delta (deletion, cell growth assay) PMID:37787768
- cpp1: cpp1delta (deletion, cell growth assay) PMID:37787768
- cqd1: cqd1delta (deletion, cell viability assay) PMID:34984977
- crb2: crb2delta (deletion, cell growth assay) PMID:37787768
- crr1: crr1delta (deletion, cell growth assay) PMID:37787768
- crt10: crt10delta (deletion, cell growth assay) PMID:37787768
- csc1: csc1delta (deletion, cell growth assay) PMID:37787768
- csc3: csc3delta (deletion, cell growth assay) PMID:37787768
- csc4: csc4delta (deletion, cell growth assay) PMID:37787768
- csi1 (protein Csi1): csi1delta (deletion, cell growth assay) PMID:37787768
- csk1: csk1delta (deletion, cell growth assay) PMID:37787768
- csm1: csm1delta (deletion, cell growth assay) PMID:37787768
- csn2 (COP9/signalosome complex subunit Csn2): csn2delta (deletion, cell growth assay) PMID:37787768
- csn4: csn4delta (deletion, cell growth assay) PMID:37787768
- csn5: csn5delta (deletion, cell growth assay) PMID:37787768
- csn71: csn71delta (deletion, cell growth assay) PMID:37787768
- csr103: csr103delta (deletion, cell growth assay) PMID:37787768
- css1 (inositol phosphosphingolipid phospholipase C Css1): css1delta (deletion, cell growth assay) PMID:37787768
- csx1 (RNA-binding protein Csx1): csx1delta (deletion, cell growth assay) PMID:37787768
- cta4: cta4delta (deletion, cell growth assay) PMID:37787768
- ctf8: ctf8delta (deletion, cell growth assay) PMID:37787768
- cti1: cti1delta (deletion, cell growth assay) PMID:37787768
- cti6: cti6delta (deletion, cell growth assay) PMID:37787768
- ctp1: ctp1delta (deletion, cell growth assay) PMID:37787768
- ctr1: ctr1delta (deletion, cell growth assay) PMID:37787768
- cul4: cul4delta (deletion, cell growth assay) PMID:37787768
- cwf11: cwf11delta (deletion, cell growth assay) PMID:37787768
- cwf14: cwf14delta (deletion, cell growth assay) PMID:37787768
- cwf16: cwf16delta (deletion, cell growth assay) PMID:37787768
- cwf18: cwf18delta (deletion, cell growth assay) PMID:37787768
- cwf19: cwf19delta (deletion, cell growth assay) PMID:37787768
- cwf20: cwf20delta (deletion, cell growth assay) PMID:37787768
- cwf21: cwf21delta (deletion, cell growth assay) PMID:37787768
- cwf29: cwf29delta (deletion, cell growth assay) PMID:37787768
- cyb502: cyb502delta (deletion, cell growth assay) PMID:37787768
- cyc1: cyc1delta (deletion, cell growth assay) PMID:37787768
- cyp7: cyp7delta (deletion, cell growth assay) PMID:37787768
- cyr1: cyr1delta (deletion, cell growth assay) PMID:37787768
- cys11: cys11delta (deletion, cell growth assay) PMID:37787768
- cys2: cys2delta (deletion, cell growth assay) PMID:37787768
- cyt1: cyt1delta (deletion, cell growth assay) PMID:37787768
- dad2: dad2delta (deletion, cell growth assay) PMID:37787768
- dad3: dad3delta (deletion, cell growth assay) PMID:37787768
- dak1: dak1delta (deletion, cell growth assay) PMID:37787768
- dak2: dak2delta (deletion, cell growth assay) PMID:37787768
- dal1: dal1delta (deletion, cell growth assay) PMID:37787768
- dap1: dap1delta (deletion, cell growth assay) PMID:37787768
- dbr1: dbr1delta (deletion, cell growth assay) PMID:37787768
- dcd1: dcd1delta (deletion, cell growth assay) PMID:37787768
- dcn1: dcn1delta (deletion, cell growth assay) PMID:37787768
- dcr1 (dicer): dcr1delta (deletion, cell growth assay) PMID:37787768
- ddb1: ddb1delta (deletion, cell growth assay) PMID:37787768
- ddr48: ddr48delta (deletion, cell growth assay) PMID:37787768
- deg1: deg1delta (deletion, cell growth assay) PMID:37787768
- dep1 (Rpd3L histone deacetylase complex subunit, Sds3-like family protein Dep1): dep1delta (deletion, cell growth assay) PMID:37787768
- dhc1 (dynein heavy chain, minus-end directed microtubule motor Dhc1): dhc1delta (deletion, cell growth assay) PMID:37787768
- dhm1: dhm1delta (deletion, cell growth assay) PMID:37787768
- dhm2: dhm2delta (deletion, cell growth assay) PMID:37787768
- dhx29: dhx29delta (deletion, cell growth assay) PMID:37787768
- did2: did2delta (deletion, cell growth assay) PMID:37787768
- did4: did4delta (deletion, cell growth assay) PMID:37787768
- dip1: dip1delta (deletion, cell growth assay) PMID:37787768
- dip5: dip5delta (deletion, cell growth assay) PMID:37787768
- dis2: dis2delta (deletion, cell growth assay) PMID:37787768
- dlc2: dlc2delta (deletion, cell growth assay) PMID:37787768
- dli1: dli1delta (deletion, cell growth assay) PMID:37787768
- dml1: dml1delta (deletion, cell growth assay) PMID:37787768
- dms1: dms1delta (deletion, cell growth assay) PMID:37787768
- dnf2: dnf2delta (deletion, cell growth assay) PMID:37787768
- doa10: doa10delta (deletion, cell growth assay) PMID:37787768
- dom34: dom34delta (deletion, cell growth assay) PMID:37787768
- dpc13: dpc13delta (deletion, cell growth assay) PMID:37787768
- dph3: dph3delta (deletion, cell growth assay) PMID:37787768
- dph4: dph4delta (deletion, cell growth assay) PMID:37787768
- dre4: dre4delta (deletion, cell growth assay) PMID:37787768
- dri1: dri1delta (deletion, cell growth assay) PMID:37787768
- dsc1: dsc1delta (deletion, cell growth assay) PMID:37787768
- dsc4: dsc4delta (deletion, cell growth assay) PMID:37787768
- dsc5: dsc5delta (deletion, cell growth assay) PMID:37787768
- dsk1: dsk1delta (deletion, cell growth assay) PMID:37787768
- duc1: duc1delta (deletion, cell growth assay) PMID:37787768
- dug1: dug1delta (deletion, cell growth assay) PMID:37787768
- duo1: duo1delta (deletion, cell growth assay) PMID:37787768
- ebs1: esl1delta (deletion, cell growth assay) PMID:37787768
- eca39: eca39delta (deletion, cell growth assay) PMID:37787768
- ecm14: ecm14delta (deletion, cell growth assay) PMID:37787768
- ecm33: ecm33delta (deletion, cell growth assay) PMID:37787768
- edc3: edc3delta (deletion, cell growth assay) PMID:37787768
- efc25: efc25delta (deletion, cell growth assay) PMID:37787768
- efr3: efr3delta (deletion, cell growth assay) PMID:37787768
- eft201: eft201delta (deletion, cell growth assay) PMID:37787768
- eft202 (translation elongation factor 2 eft202): eft202delta (deletion, cell growth assay) PMID:37787768
- egd2: egd2delta (deletion, cell growth assay) PMID:37787768
- egt1: egt1delta (deletion, cell growth assay) PMID:37787768
- eis1: eis1delta (deletion, cell growth assay) PMID:37787768
- eki1 (choline kinase): eki1delta (deletion, cell growth assay) PMID:37787768
- elf1: elf1delta (deletion, cell growth assay) PMID:37787768
- elg1: elg1delta (deletion, cell growth assay) PMID:37787768
- elp1: elp1delta (deletion, cell growth assay) PMID:37787768
- elp3: elp3delta (deletion, cell growth assay) PMID:37787768
- elp4: elp4delta (deletion, cell growth assay) PMID:37787768
- elp5: elp5delta (deletion, cell growth assay) PMID:37787768
- emc1: emc1delta (deletion, cell growth assay) PMID:37787768
- emc10: emc10delta (deletion, cell growth assay) PMID:37787768
- emc6: emc6delta (deletion, cell growth assay) PMID:37787768
- emc7: emc7delta (deletion, cell growth assay) PMID:37787768
- eme1: eme1delta (deletion, cell growth assay) PMID:37787768
- emp46: emp43delta (deletion, cell growth assay) PMID:37787768
- emp70: emp70delta (deletion, cell growth assay) PMID:37787768
- emr1: emr1delta (deletion, cell growth assay) PMID:37787768
- eno101: eno101delta (deletion, cell growth assay) PMID:37787768
- ent3: ent3delta (deletion, cell growth assay) PMID:37787768
- epe1: epe1delta (deletion, cell growth assay) PMID:37787768
- ept1: ept1delta (deletion, cell growth assay) PMID:37787768
- erd101: erd101delta (deletion, cell growth assay) PMID:37787768
- erf2: erf2delta (deletion, cell growth assay) PMID:37787768
- erg28: erg28delta (deletion, cell growth assay) PMID:37787768
- erg32: erg32delta (deletion, cell growth assay) PMID:37787768
- erg5: erg5delta (deletion, cell growth assay) PMID:37787768
- eri1: eri1delta (deletion, cell growth assay) PMID:37787768
- erm1: erm1delta (deletion, cell growth assay) PMID:37787768
- erm2: erm2delta (deletion, cell growth assay) PMID:37787768
- erp2: erp2delta (deletion, cell growth assay) PMID:37787768
- erv46: erv46delta (deletion, cell growth assay) PMID:37787768
- eta2: eta2delta1759-2859 (partial_nucleotide_deletion, cell viability assay) PMID:34984977
- etr1: etr1delta (deletion, cell growth assay) PMID:37787768
- exg1: exg1delta (deletion, cell growth assay) PMID:37787768
- fab1: fab1delta (deletion, cell growth assay) PMID:37787768
- fan1: fan1delta (deletion, cell growth assay) PMID:37787768
- fbh1: fbh1delta (deletion, cell growth assay) PMID:37787768
- fep1: fep1delta (deletion, cell growth assay) PMID:37787768
- fet4: fet4delta (deletion, cell growth assay) PMID:37787768
- fex2: fex2delta (deletion, cell growth assay) PMID:37787768
- fhl1: fhl1delta (deletion, cell growth assay) PMID:37787768
- fhn1: fhn1delta (deletion, cell growth assay) PMID:37787768
- fic1: fic1delta (deletion, cell growth assay) PMID:37787768
- fig4: fig4delta (deletion, cell growth assay) PMID:37787768
- fio1: fio1delta (deletion, cell growth assay) PMID:37787768
- fis1: fis1delta (deletion, cell growth assay) PMID:37787768
- fkh2: fkh2delta (deletion, cell growth assay) PMID:37787768
- flx1: flx1delta (deletion, cell growth assay) PMID:37787768
- fmc1: fmc1delta (deletion, cell growth assay) PMID:37787768
- for3: for3delta (deletion, cell growth assay) PMID:37787768
- fpb26: fbp26delta (deletion, cell growth assay) PMID:37787768
- frg1: frg1delta (deletion, cell growth assay) PMID:37787768
- frp1: frp1delta (deletion, cell growth assay) PMID:37787768
- fsc1: fsc1delta (deletion, cell growth assay) PMID:37787768
- fsv1: fsv1delta (deletion, cell growth assay) PMID:37787768
- ftp105: hid1delta (deletion, cell growth assay) PMID:37787768
- fub2: fub2delta (deletion, cell growth assay) PMID:37787768
- gaf1: gaf1delta (deletion, cell growth assay) PMID:37787768
- gal1: gal1delta (deletion, cell growth assay) PMID:37787768
- gar2 (nucleolin): gar2delta (deletion, cell growth assay) PMID:37787768
- gcn1: gcn1delta (deletion, cell growth assay) PMID:37787768
- gcn20: gcn20delta (deletion, cell growth assay) PMID:37787768
- gcn5: gcn5delta (deletion, cell growth assay) PMID:37787768
- gdh1: gdh1delta (deletion, cell growth assay) PMID:37787768
- gef1: gef1delta (deletion, cell growth assay) PMID:37787768
- ght5: ght5delta (deletion, cell growth assay) PMID:37787768
- ght7: ght7delta (deletion, cell growth assay) PMID:37787768
- ght8: ght8delta (deletion, cell growth assay) PMID:37787768
- gid1: gid1delta (deletion, cell growth assay) PMID:37787768
- gid2: gid2delta (deletion, cell growth assay) PMID:37787768
- gid7: gid7delta (deletion, cell growth assay) PMID:37787768
- gid8 (ubiquitin ligase complex subunit protein): gid8delta (deletion, cell growth assay) PMID:37787768
- gih35: gih35delta (deletion, cell growth assay) PMID:37787768
- git1: git1delta (deletion, cell growth assay) PMID:37787768
- git5: git5delta (deletion, cell growth assay) PMID:37787768
- glm2: glm2delta (deletion, cell growth assay) PMID:37787768
- gls2: gls2delta (deletion, cell growth assay) PMID:37787768
- glt1 (glutamate synthase Glt1): glt1delta (deletion, cell growth assay) PMID:37787768
- gma12: gma12delta (deletion, cell growth assay) PMID:37787768
- gmh4: gmh4delta (deletion, cell growth assay) PMID:37787768
- gon7: gon7delta (deletion, cell growth assay) PMID:37787768
- gor2: gor2delta (deletion, cell growth assay) PMID:37787768
- gos1: gos1delta (deletion, cell growth assay) PMID:37787768
- gpa2: gpa2delta (deletion, cell growth assay) PMID:37787768
- gpd2: gpd2delta (deletion, cell growth assay) PMID:37787768
- gpl1 (Gpl1-Gih35-Wdr83 complex RNA-binding subunit): gpl1delta (deletion, cell growth assay) PMID:37787768
- gpp74: gpp74delta (deletion, cell growth assay) PMID:37787768
- grn1: grn1delta (deletion, cell growth assay) PMID:37787768
- grp1 (GRIP domain-containing protein): grp1delta (deletion, cell growth assay) PMID:37787768
- grx3 (CIA machinery monothiol glutaredoxin Grx3): grx3delta (deletion, cell growth assay) PMID:37787768
- grx5: grx5delta (deletion, cell growth assay) PMID:37787768
- gsa1: gsa1delta (deletion, cell growth assay) PMID:37787768
- gst2: gst2delta (deletion, cell growth assay) PMID:37787768
- gst4: gst4delta (deletion, cell growth assay) PMID:37787768
- gto1: gto1delta (deletion, cell growth assay) PMID:37787768
- gut2: gut2delta (deletion, cell growth assay) PMID:37787768
- gyp1: gyp1delta (deletion, cell growth assay) PMID:37787768
- gyp10: gyp10delta (deletion, cell growth assay) PMID:37787768
- gyp3 (GTPase-activating protein Gyp3): gyp3delta (deletion, cell growth assay) PMID:34984977; gyp3delta (deletion, cell growth assay) PMID:37787768
- hac1: hac1delta (deletion, cell growth assay) PMID:37787768
- hal3: hal3delta (deletion, cell growth assay) PMID:37787768
- hal4 (serine/threonine protein kinase Hal4): hal4delta (deletion, cell growth assay) PMID:15870269; hal4-KM (amino_acid_mutation, Not assayed or wild type, cell growth assay) PMID:15870269
- hap2: hap2delta (deletion, cell growth assay) PMID:37787768
- hbs1: hbs1delta (deletion, cell growth assay) PMID:37787768
- hel2: rqt1delta (deletion, cell growth assay) PMID:37787768
- hem14: hem14delta (deletion, cell growth assay) PMID:37787768
- hem25: hem25delta (deletion, cell growth assay) PMID:37787768
- hem3: hem3delta (deletion, cell growth assay) PMID:37787768
- hgh1: hgh1delta (deletion, cell growth assay) PMID:37787768
- hhy1: hhy1delta (deletion, cell growth assay) PMID:37787768
- hip3: hip3delta (deletion, cell growth assay) PMID:37787768
- hip4: hip4delta (deletion, cell growth assay) PMID:37787768
- his2: his2delta (deletion, cell growth assay) PMID:37787768
- his6: his6delta (deletion, cell growth assay) PMID:37787768
- hit1: hit1delta (deletion, cell growth assay) PMID:37787768
- hmt2 (sulfide-quinone oxidoreductase): hmt2delta (deletion, cell growth assay) PMID:37787768
- hnt1: hnt1delta (deletion, cell growth assay) PMID:37787768
- hob2: hob2delta (deletion, cell growth assay) PMID:37787768
- hob3: hob3delta (deletion, cell growth assay) PMID:37787768
- hpz2 (zf PARP type zinc finger protein Hpz2): hpz2delta (deletion, cell growth assay) PMID:37787768
- hrd3 (HRD ubiquitin ligase complex subunit): hrd3delta (deletion, cell growth assay) PMID:37787768
- hrp1: hrp1delta (deletion, cell growth assay) PMID:37787768
- hrp3: hrp3delta (deletion, cell growth assay) PMID:37787768
- hse1: hse1delta (deletion, cell growth assay) PMID:37787768
- hsp104: hsp104delta (deletion, cell viability assay) PMID:34984977
- hsp16: hsp16delta (deletion, cell growth assay) PMID:37787768
- hsp3101: hsp3101delta (deletion, cell growth assay) PMID:37787768
- hsr1 (DNA-binding transcription factor Hsr1): hsr1delta (deletion, cell growth assay) PMID:37787768
- hus5: hus5delta (deletion, cell growth assay) PMID:37787768
- hut1 (UDP-galactose transporter HUT1): hut1delta (deletion, cell growth assay) PMID:37787768
- hxk1: hxk1delta (deletion, cell growth assay) PMID:37787768
- ice2: ice2delta (deletion, cell growth assay) PMID:37787768
- idh1: idh1delta (deletion, cell growth assay) PMID:37787768
- idp1: idp1delta (deletion, cell growth assay) PMID:37787768
- iec1: iec1delta (deletion, cell growth assay) PMID:37787768
- iec3: iec3delta (deletion, cell growth assay) PMID:37787768
- iec5: iec5delta (deletion, cell growth assay) PMID:37787768
- ies6: ies6delta (deletion, cell growth assay) PMID:37787768
- ifh1: crf1delta (deletion, cell growth assay) PMID:37787768
- ilv3: ilv3delta (deletion, cell growth assay) PMID:37787768
- imp1 (importin alpha family nuclear import signal receptor adaptor Imp1): imp1delta (deletion, cell growth assay) PMID:37787768
- imp2: imp2delta (deletion, cell growth assay) PMID:37787768
- imt2: imt2delta (deletion, cell growth assay) PMID:37787768
- inh1: inh1delta (deletion, cell growth assay) PMID:37787768
- inp53: inp53delta (deletion, cell growth assay) PMID:37787768
- int6: int6delta (deletion, cell growth assay) PMID:37787768
- inv1: inv1delta (deletion, cell growth assay) PMID:37787768
- inv2: inv2delta (deletion, cell growth assay) PMID:37787768
- ipk1: ipk1delta (deletion, cell growth assay) PMID:37787768
- iqw1: iqw1delta (deletion, cell growth assay) PMID:37787768
- irc6: irc6delta (deletion, cell growth assay) PMID:37787768
- irs4: irs4delta (deletion, cell growth assay) PMID:37787768
- isp5 (amino acid transmembrane transporter Isp5): isp5delta (deletion, cell growth assay) PMID:37787768
- ist1 (MVB sorting pathway protein): ist1delta (deletion, cell growth assay) PMID:37787768
- ist2: ist2delta (deletion, cell growth assay) PMID:37787768
- isu1: isu1delta (deletion, cell growth assay) PMID:37787768
- itr1 (myo-inositol transmembrane transporter Itr1): itr1delta (deletion, cell growth assay) PMID:37787768
- itt1: itt1delta (deletion, cell growth assay) PMID:37787768
- ivn1: ivn1delta (deletion, cell growth assay) PMID:37787768
- iwr1: iwr1delta (deletion, cell growth assay) PMID:37787768
- izh2: izh2delta (deletion, cell growth assay) PMID:37787768
- jac1: jac1delta (deletion, cell growth assay) PMID:37787768
- ker1: ker1delta (deletion, cell growth assay) PMID:37787768
- kex1: kex1delta (deletion, cell growth assay) PMID:37787768
- kgd1: kgd1delta (deletion, cell growth assay) PMID:37787768
- kgd2: kgd2delta (deletion, cell growth assay) PMID:37787768
- kgd4: kgd4delta (deletion, cell growth assay) PMID:37787768
- kha1: kha1delta (deletion, cell growth assay) PMID:37787768
- kin1: kin1delta (deletion, cell growth assay) PMID:37787768
- klp2: klp2delta (deletion, cell growth assay) PMID:37787768
- klp6: klp6delta (deletion, cell growth assay) PMID:37787768
- kms1: kms1delta (deletion, cell growth assay) PMID:37787768
- knd1: knd1delta (deletion, cell growth assay) PMID:37787768
- knh2 (conserved fungal cell surface protein, Kre9/Knh1 family, Knh2): knh2delta (deletion, cell growth assay) PMID:37787768
- kri1 (krr family protein): kri1delta (deletion, cell growth assay) PMID:37787768
- ksp1: ksp1delta (deletion, cell growth assay) PMID:37787768
- kti12: kti12delta (deletion, cell growth assay) PMID:37787768
- laf1: laf1delta (deletion, cell growth assay) PMID:37787768
- laf2: laf2delta (deletion, cell growth assay) PMID:37787768
- lag1: lag1delta (deletion, cell growth assay) PMID:37787768
- lat1: lat1delta (deletion, cell growth assay) PMID:37787768
- lcb4: lcb4delta (deletion, cell growth assay) PMID:37787768
- lcf2: lcf2delta (deletion, cell growth assay) PMID:37787768
- lcp1: lcp1delta (deletion, cell growth assay) PMID:37787768
- leo1 (RNA polymerase II-associated Paf1 complex protein Leo1): leo1delta (deletion, cell growth assay) PMID:37787768
- les1 (nuclear bridge Ish domain protein Les1): les1delta (deletion, cell growth assay) PMID:37787768
- leu2: leu2delta (deletion, cell growth assay) PMID:37787768
- lin1: lin1delta (deletion, cell growth assay) PMID:37787768
- lip2: lip2delta (deletion, cell growth assay) PMID:37787768
- liz1: liz1delta (deletion, cell growth assay) PMID:37787768
- llp1 (ribosome biogenesis protein Llp1): llp1delta (deletion, cell growth assay) PMID:37787768
- lmb1: lmb1delta (deletion, cell growth assay) PMID:37787768
- lnp1: lnp1delta (deletion, cell growth assay) PMID:37787768
- loz1: loz1delta (deletion, cell growth assay) PMID:37787768
- lsc1: lsc1delta (deletion, cell growth assay) PMID:37787768
